Disease: Brown-Vialetto-Van Laere syndrome 2
Species: Rattus norvegicus
Database: Rat Genome Database disease ontology annotations
Description: A Brown-Vialetto-Van Laere syndrome that is characterized by early childhood onset of sensorineural deafness, bulbar dysfunction, and severe diffuse muscle weakness and wasting of the upper and lower limbs and axial muscles, resulting in respiratory insufficiency and that has material basis in homozygous or compound heterozygous mutation in the SLC52A2 gene on chromosome 8q24.
Identifier: DOID:0080786
Synonyms: BVVLS2; riboflavin transporter deficiency, type 2; RTD2; SCABD2; spinocerebellar ataxia with blindness and deafness 2
Parent terms: is a Brown-Vialetto-Van Laere syndrome; is a autosomal recessive disease
Evidence codes: ISO sequence orthology

Genes annotated directly (2):
- Pex6 (peroxisomal biogenesis factor 6): ISO from ClinVar PMID:10408779
- Slc52a2 (solute carrier family 52 member 2): ISO from OMIM; ISO from ClinVar PMID:10797435; ISO from ClinVar PMID:16199547
